Organism: Mus musculus
Source: miEAA, miRBase Seed family mature

microRNAs (1):
mmu-miR-3544-3p

microRNA set: CUCCUGC
